Organism: Caenorhabditis elegans
Source: WormBase anatomy annotations

Genes expressed here (4):
- fozi-1 (Formin-homology and zinc finger domains protein 1): WBPaper00028855
- hlh-8 (Twist-related protein): WBPaper00003174
- lin-12 (lin-12/Notch intracellular domain): WBPaper00002277
- unc-130 (Forkhead box protein unc-130): WBPaper00053366

Structure: M.vrpp
Post-embryonic cell of pedigree M.vrpp.
Identifier: WBbt:0007203
Parent terms: is a post-embryonic cell; is a body wall muscle cell from M lineage; is a VMR
